Phenotype: increased cerebral cortex cell number
Species: Mus musculus
Database: Mouse Genome Informatics, Mammalian Phenotype annotations of single-gene genotypes
Description: increase in the number of cells of the cerebral cortex
Identifier: MP:0020593
Synonyms: increased cerebral cortex cell count
Parent terms: is a abnormal cerebral cortex cell number

Genes whose perturbation gives this phenotype (2):
- Kptn (kaptin): Kptn<tm1a(EUCOMM)Wtsi>/Kptn<tm1a(EUCOMM)Wtsi> PMID:37437211
- Rab39b (RAB39B, member RAS oncogene family): Rab39b<em1Jfch>/Y PMID:32115408
